Organism: Mus musculus
Source: Gene Ontology annotations
Aspect: molecular function
Evidence codes: IEA electronic annotation; ISO sequence orthology

Genes annotated directly (2):
- Nfs1 (nitrogen fixation gene 1 (S. cerevisiae)): enables, IEA; ISO
- Urm1 (ubiquitin related modifier 1): enables, IEA; ISO

GO term: sulfur carrier activity
Covalently binding to sulfur and delivering it to an acceptor molecule.
Identifier: GO:0097163
Parent terms: is a molecular carrier activity
